Organism: Drosophila melanogaster
Source: Alliance of Genome Resources curated wild-type expression

Genes expressed here (1):
- Dsk (Drosulfakinin): (adult stage, in situ reporter) PMID:22969751

Structure: adult Drosulfakinin neuron of pars intercerebralis
Drosulfakinin neuron with its soma in the adult pars intercerebralis. These neurons are a subset of the insulin secreting cells (Soderberg et al., 2012; Wu et al., 2019).
Identifier: FBbt:00049001
Synonyms: adult DSK cell of PI
Parent terms: is a adult Drosulfakinin neuron; is a adult insulin secreting cell of pars intercerebralis
